Compound: Agomelatine
Species: Homo sapiens
Database: DSigDB
Evidence: PubChem bioassay activity

Targets (3):
- HTR2A (5-hydroxytryptamine receptor 2A)
- HTR2B (5-hydroxytryptamine receptor 2B)
- HTR2C (5-hydroxytryptamine receptor 2C)
